# Neural stem/precursor cells

Organism: Homo sapiens
Source: PanglaoDB
Organ: Brain
Germ layer: Ectoderm

Canonical markers (27):
ALDOC APOE ARX ASCL2 CCND2 DCX DLX1 DLX2 EOMES GFAP HES5 HOPX ID4 IGF1R NEUROD1 POU3F4 PROM1 PRSS56 RND3 S100A6 SLC1A3 SOX1 SOX2 SOX3 SOX9
SP8 SP9

Other markers (30):
- BARHL2 (BarH like homeobox 2)
- CBX3 (chromobox 3)
- DBX1 (developing brain homeobox 1)
- DLL3 (delta like canonical Notch ligand 3)
- DLX5 (distal-less homeobox 5)
- IFI44 (interferon induced protein 44)
- IFIT1 (interferon induced protein with tetratricopeptide repeats 1)
- IGFBP3 (insulin like growth factor binding protein 3)
- INAFM2 (InaF motif containing 2)
- ISG15 (ISG15 ubiquitin like modifier)
- LHX9 (LIM homeobox 9)
- MGAT5 (alpha-1,6-mannosylglycoprotein 6-beta-N-acetylglucosaminyltransferase)
- NEUROD4 (neuronal differentiation 4)
- NEUROG1 (neurogenin 1)
- NEUROG2 (neurogenin 2)
- NHLH1 (nescient helix-loop-helix 1)
- NXPH1 (neurexophilin 1)
- OTX1 (orthodenticle homeobox 1)
- P2RX7 (purinergic receptor P2X 7)
- PARP12 (poly(ADP-ribose) polymerase family member 12)
- PBK (PDZ binding kinase)
- PITX2 (paired like homeodomain 2)
- PLEKHH2 (pleckstrin homology, MyTH4 and FERM domain containing H2)
- PPP1R17 (protein phosphatase 1 regulatory subunit 17)
- RBM3 (RNA binding motif protein 3)
- S100B (S100 calcium binding protein B)
- SHOX2 (SHOX homeobox 2)
- TLR3 (toll like receptor 3)
- TMTC4 (transmembrane O-mannosyltransferase targeting cadherins 4)
- TOX3 (TOX high mobility group box family member 3)
